Organism: Homo sapiens
Source: Enrichr library Virus-Host PPI P-HIPSTer 2020
Set type: human proteins that interact, or are predicted to interact, with a virus or viral protein
Resource: http://phipster.org/

Genes (24):
ATM, BRCA1, CALR, CD8A, EP300, GRB2, GZMH, HSP90AA1, HSP90AB1, SFN, SQSTM1, SRC, STAT1, STAT3, TAP2, TP53, TRAF2, VCP, YWHAB, YWHAE, YWHAG, YWHAH, YWHAQ, YWHAZ

Gene set: Norovirus Hu/GII.6/CHDC4073/1984/USA 3C-like protease (gene: POL)
